Organism: Homo sapiens
Source: Harmonizome dataset GAD Gene-Disease Associations
Set type: disease
Association: gene-disease associations curated from genetic association studies
Measurement: genetic association by data aggregation from genome-wide association and other genetic association studies

Genes (7):
- TNFRSF11B (TNF receptor superfamily member 11b)
- LRP5 (LDL receptor related protein 5)
- ESR1 (estrogen receptor 1)
- TNFRSF11A (TNF receptor superfamily member 11a)
- MARK3 (microtubule affinity regulating kinase 3)
- TNFSF11 (TNF superfamily member 11)
- SOST (sclerostin)

Gene set: obesity; bone mineral density
disease cluster belonging to disease group metabolic (Genetic Association Database)
